# negative regulation of lipid metabolic process

Organism: Homo sapiens
Source: Harmonizome dataset GO Biological Process Annotations 2015
Set type: biological process

Any process that stops, prevents, or reduces the frequency, rate or extent of the chemical reactions and pathways involving lipids. (Gene Ontology, GO_0045833)

Genes (64):
- UGT1A1 (UDP glucuronosyltransferase family 1 member A1)
- ACADVL (acyl-CoA dehydrogenase very long chain)
- SNAI2 (snail family transcriptional repressor 2)
- PDE8B (phosphodiesterase 8B)
- IL1B (interleukin 1 beta)
- ACADL (acyl-CoA dehydrogenase long chain)
- PLIN5 (perilipin 5)
- APOE (apolipoprotein E)
- INSIG2 (insulin induced gene 2)
- AKT1 (AKT serine/threonine kinase 1)
- FGF19 (fibroblast growth factor 19)
- HCAR2 (hydroxycarboxylic acid receptor 2)
- NFKB1 (nuclear factor kappa B subunit 1)
- GPLD1 (glycosylphosphatidylinositol specific phospholipase D1)
- BRCA1 (BRCA1 DNA repair associated)
- REST (RE1 silencing transcription factor)
- DKK3 (dickkopf Wnt signaling pathway inhibitor 3)
- APOC1 (apolipoprotein C1)
- LPCAT1 (lysophosphatidylcholine acyltransferase 1)
- AKR1C3 (aldo-keto reductase family 1 member C3)
- ORMDL1 (ORMDL sphingolipid biosynthesis regulator 1)
- GPER1 (G protein-coupled estrogen receptor 1)
- CNR1 (cannabinoid receptor 1)
- ORMDL2 (ORMDL sphingolipid biosynthesis regulator 2)
- APOD (apolipoprotein D)
- SERPINA12 (serpin family A member 12)
- DAB2IP (DAB2 interacting protein)
- SOD1 (superoxide dismutase 1)
- SLC27A1 (solute carrier family 27 member 1)
- BMP5 (bone morphogenetic protein 5)
- APOC3 (apolipoprotein C3)
- GFI1 (growth factor independent 1 transcriptional repressor)
- WNT4 (Wnt family member 4)
- UGT1A8 (UDP glucuronosyltransferase family 1 member A8)
- CRTC3 (CREB regulated transcription coactivator 3)
- PPP2R5A (protein phosphatase 2 regulatory subunit B'alpha)
- ACACB (acetyl-CoA carboxylase beta)
- FBXW7 (F-box and WD repeat domain containing 7)
- CIDEA (cell death inducing DFFA like effector a)
- ATP1A1 (ATPase Na+/K+ transporting subunit alpha 1)
- CYP27B1 (cytochrome P450 family 27 subfamily B member 1)
- TRIB3 (tribbles pseudokinase 3)
- BMP2 (bone morphogenetic protein 2)
- PIK3CG (phosphatidylinositol-4,5-bisphosphate 3-kinase catalytic subunit gamma)
- WDTC1 (WD and tetratricopeptide repeats 1)
- INS (insulin)
- ADRA2A (adrenoceptor alpha 2A)
- PIK3IP1 (phosphoinositide-3-kinase interacting protein 1)
- SIRT4 (sirtuin 4)
- PROX1 (prospero homeobox 1)
- PDGFA (platelet derived growth factor subunit A)
- TNF (tumor necrosis factor)
- PDGFB (platelet derived growth factor subunit B)
- NR1H4 (nuclear receptor subfamily 1 group H member 4)
- SCAP (SREBF chaperone)
- PRKAA1 (protein kinase AMP-activated catalytic subunit alpha 1)
- APOA2 (apolipoprotein A2)
- SIRT1 (sirtuin 1)
- PDE3B (phosphodiesterase 3B)
- APOC2 (apolipoprotein C2)
- BSCL2 (BSCL2 lipid droplet biogenesis associated, seipin)
- ADORA1 (adenosine A1 receptor)
- SNAI1 (snail family transcriptional repressor 1)
- INSIG1 (insulin induced gene 1)

Link: http://amigo.geneontology.org/amigo/term/GO:0045833
